Organism: Homo sapiens
Source: Rat Genome Database disease ontology annotations
Evidence codes: EXP inferred from experiment; IAGP association of genotype and phenotype

Genes annotated directly (2):
- GJA8 (gap junction protein alpha 8): EXP from CTD PMID:16604058
- MAF (MAF bZIP transcription factor): IAGP PMID:19182255

Disease: Cataract Microcornea Syndrome
Identifier: DOID:9003799
Parent terms: is a corneal disease; is a syndrome; is a cataract
